Organism: Gallus gallus
Source: Gene Ontology annotations
Aspect: biological process
Evidence codes: IEA electronic annotation

Genes annotated directly (3):
- DLL1 (delta like canonical Notch ligand 1): involved in, IEA
- GATA6 (GATA binding protein 6): involved in, IEA
- NFKBIZ (NFKB inhibitor zeta): involved in, IEA

Further genes annotated to more specific terms (9):
A0A8V0YHD2, FA2H, GRHL3, HDAC3, IL18, KDF1, SFN, TMEM79, UGCG

GO term: skin epidermis development
The process whose specific outcome is the progression of the skin epidermis over time, from its formation to the mature structure.
Identifier: GO:0098773
Parent terms: is a epidermis development; is a epithelium development; part of skin development
Child terms with annotated genes: limb epidermis development (1); establishment of skin barrier (10)
